# ETS1 (ETS proto-oncogene 1, transcription factor) (part 1 of 4)

Organism: Homo sapiens
Source: TFLink, small- and large-scale evidence

Targets (15716):
TMOD1 LHFPL6 TCEA2 LUC7L3 MUCL1 GHSR CTXN1 ARAP3 RAD54L2 STARD13 SNTA1 EML3 P3H4 CEP83 NDUFC2 SOX15 KCTD6 L3MBTL3 TRAPPC10 DHTKD1 SULT1A1 THYN1 ARMCX2 NUFIP2 LARGE2
CIMIP2C PLEKHG4 CDK5R2 ALG5 CDC42EP3 RAB17 CLIP3 STEAP1 B3GLCT TRIM28 COL6A6 SLC22A23 HOXD9 URGCP CDH17 DAZAP1 STRBP ARL14EP TOPORS HAND1 UFL1 COL3A1 MGAT4B SCARF1 ZNF768
SSNA1 SIK3 PPEF1 YEATS2 PTPRN TMEM204 SNRNP35 ZNF185 PPP1R10 MAP1S GFM1 EXOC3 TMEM37 PARD3B GDA MED11 ENHO FES RUNX2 ABHD14A-ACY1 FAM91A1 RNF7 RSU1 FAM229B SATL1
NCCRP1 SLC25A26 CLN3 CARNMT1 CNPY4 CASP6 ARMC12 STC2 UMAD1 DHRS13 PSD TBC1D8 GPX5 ADGRG5 POLR3B TEX36 SLCO2A1 CLPP CRIP2 SLIT3 ICOS CALN1 GLIS1 NIPSNAP3A H2BK1
HNRNPR STX5 IAH1 HES5 CYP2R1 CORO7-PAM16 ZNF772 ALAS1 PPID GTF2B STYX B3GNT2 CLNS1A MISO1 CLEC12B IL10RB DDX5 COQ8B PCNA FSTL4 TRAM2 TDRD10 TTC12 SIRT1 SLC25A48
NOD1 FOXB1 BEND5 LRRC37A3 MPLKIP KIFC3 TEX19 XPO4 LZTS3 DYRK4 MRM3 CCP110 PLEKHG6 BMP3 FBXL19 ZSWIM1 AGPAT2 PSD4 ZNF35 SPACA6 TCF3 S100A6 ACR COL9A2 RIOK3
SNRPD1 CCDC70 OS9 PHACTR2 RPL10A FAM181A CDKAL1 STARD5 SFSWAP C11orf86 TYW1 KLK10 PLOD3 INTS11 IMPDH2 PRR3 RABAC1 PGBD5 LIN7A APOH NIBAN2 TMEM17 PRAC2 WHR1 TRBJ2-1
ASTE1 EID2 EEF1E1-BLOC1S5 CASTOR3P MCOLN1 IL17RE ALCAM RHNO1 IGSF3 DGKE CEP162 OPN1SW RPAIN GSG1 PLEKHG2 MUC5AC CALB1 PROSER2 RALGPS2 DNAJB11 SLC49A3 TCIRG1 ARIH2 GATA4 HACD2
RFX3 LRRIQ1 SH3BP4 SSPOP KRT80 TACR2 PFKFB2 ZYX PTPRM NRCAM THSD7A CLCN4 RAB29 CFAP53 SNX3 KIAA1328 TFEC GINS4 CS ITGB1BP2 PRPF6 PTK2 NEK1 H2AX CELF6
MCCC1 NUP93 KCNN4 GSR RSPH6A AGO3 CRIPAK BIN3 ASB3 APCDD1 ZNF69 PEX3 PCYT1B TMF1 MLKL WWP1 TOX ERG ELAC2 LIMS1 SLC25A29 ULK2 ORC1 TARBP2 SDK1
AMZ1 ARFGEF3 ADCY3 TBR1 TAS2R50 ADAMTSL3 GOLGA6B MAGEF1 STK17B NUMBL SLC35B2 DMXL1 CCDC91 DDX21 NDUFB6 HIVEP2 ACP2 SHKBP1 CHID1 CRY1 TRMT5 SLC25A20 PPP1R12A DYNC2I1 HSBP1L1
NDRG1 ZAR1 LPAR6 SNED1 PALS2 DNAH7 PCED1A ARGLU1 CTXN2 RPL18 CCDC88A OBSCN ZCCHC13 ZNF320 ACER3 BBS5 BLM MSH5 GABRA1 TMEM239 GLS2 ABRAXAS1 TRAM1L1 TRAIP IL32
PFKL MMP1 UBE2K CYP24A1 FHIT MGRN1 KCNIP3 LIMK1 THAP5 SANBR TPP2 PKIB EFNA5 ITGA7 TUBB6 ADIPOR2 PDCD2L FRMD7 ENPP4 UPP1 TNIP2 FNDC11 ADORA1 CETN1 ADO
TNNT1 MARVELD1 SRARP MFSD12 CLDN7 TLR6 JMJD7 GLB1L ZNF473 DCAF10 SLC25A41 KISS1R CCDC126 PIGQ OST4 USP47 CDC42SE1 PSMA7 DMAP1 TMEM185B C11orf65 FOXB2 LYRM1 ZNF385A NUS1
VSTM2L MAPDA SPRED2 SHC4 PALMD CXXC5 SPMIP8 GID8 LMF1 ADCY4 KCNC1 SOCS1 PEX39 POGLUT2 IL40 CD248 AKR1C4 LRP6 TBC1D23 SEPTIN3 ITGB1 UBE2L3 TACR1 ACTA2 ENDOV
DUS1L MFRP THTPA TOMM70 PDK1 PLPP4 CD302 NSUN7 TCL1A OAT CALY ZRANB3 RILPL2 UBTD2 TACO1 PRKRIP1 MAPKBP1 NARS2 GPR18 IP6K2 GALNT3 FOXG1 CRTAP C2CD3 KRTAP17-1
ANP32A AMMECR1L LNPEP SPICE1 GALNT18 GABRR3 U2AF1L4 LYL1 RALGPS1 SCG2 DMAC1 TEX10 C1orf74 COPS5 SPPL3 RNF169 BICRA VPS13B FRMPD2 PLA2G7 C1orf56 HILPDA PVR SPTA1 PRDM10
OSBPL7 EMILIN2 ULBP3 BSX H2BC9 SRGAP2 RBM43 SEMA3E CFAP251 WDR19 NTN4 KATNB1 CCDC34 RHBDD3 THRAP3 C5orf34 NVL RPAP3 PRB2 WDR31 ING1 SAP18 SEPSECS TMEM53 ATP6V1D
PDE1A CTNNB1 TBC1D30 BLZF1 HAUS4 RP9 NEK11 PCDHGA12 EDAR ARRB2 FBXO36 ZNF805 ODAD3 IFT80 ESYT3 PLEKHM3 TFF1 RANBP3 ADH5 C18orf32 MOSPD1 CRTC3 RNF19A TXNRD2 ZSWIM6
MBLAC2 SCOC PIR SKIC3 TRIM27 SFT2D1 FOXO3 ZNF799 C2orf92 LTBP3 KLHL12 PARD3 TMEM245 C9orf43 HES6 TMEM230 UBR5 PSME2 PDIA6 F2R BIRC3 UNC5CL H2BC3 MKS1 ACTL8
FASTKD4 SEZ6 CPB2 GBA2 SLX4 SEC63 CYB5R5 FUT5 PLAAT1 KIF3A SHLD3 ANKRD33B SPATA20 WNK1 PBX2 OR1D5 SLC35E1 TSC22D3 KCND2 TRABD2A ZNF577 KNTC1 SMARCB1 TIE1 ABCF1
ACTMAP TMEM141 TRAJ49 TRAJ31 DPP9 GNB1 H1-5 MTARC1 LARP4B DDX4 NDUFS7 SERPINF1 SDHC ROMO1 KLF13 HEXB SLC33A1 GOSR2 ZNF521 ITGA4 SLC31A2 CNNM3 TMEM250 ZNF367 TIPE2
TMEM130 NPEPL1 MEST CDH2 BCKDK CCDC188 ACBD6 ELF2 MAJIN NRBP2 NUBP2 C3orf38 SNN TNPO1 SOS1 ITGAX MOK ZNF784 C1QL3 SLC27A2 SMARCC1 PAM16 GGH CALHM4 MTHFD2
ZNF680 TRMT13 PGAM1 BICD1 ACTN4 KRTAP2-3 DNAH12 RHEX SPON2 TMEM106A MTRNR2L10 WIPF2 AOPEP PTGIR CHAT MBOAT2 SRPRB WDR6 GRIN2B HS6ST1 SH3BP5 GFER ITPA GFRA2 NPC2
FMC1 CRYBB1 INVS SLC25A46 FGF18 DACT3 XXYLT1 SP140L TBCEL UNC13D SLC66A1 KMT2A TIA1 DCTPP1 DIP2C PSMD10 DPP8 CD74 IPO5 DSCAML1 GTSE1 CASP1 ALPK3 ASIC1 ZNF286B
GRIK4 SLC26A4 KDELR3 TRPM2 DDR2 SELENOK IQCB1 SH2B1 MRPS17 FHIP2B CORO2A TTC24 OR4D2 PIAS2 STK33 LCN12 TESK2 ESYT2 PGCKA1 USP49 ITIH5 RAB39A PROSER3 SNX12 DOK6
LGALS8 ASB1 CHGB MCAM CCL7 MED13 HCFC1R1 TRBV5-4 PTPN12 LAMTOR2 LRRC49 ATXN3 TNFRSF21 MAOA KLHL33 RPL28 CD7 TARDBP SDF2L1 MEAK7 EOGT RASA3 SP5 BBS1 SLC39A13
EVX1 SELENOP PABPC1 FAM89B XCR1 HIP1 HOMEZ F10 HIF1A RNF215 MAGEC3 ELAVL1 ZNF347 SNRPN KIAA1549L SLFN12 ZNF384 RNF43 DUOXA1 VCPKMT PPM1N MRPL32 KIAA1143 TMEM14A C11orf21
CELF1 UBE4B FOXJ2 TMEM259 ALDH4A1 CPAMD8 SS18L1 SERPINB9 DHRS4 TMEM237 NCK2 TSNAX NCLN RPP21 MSH2 TCF4 ITIH1 HNRNPU ATP5F1C AEN CCT7 MYLIP NAP1L1 DZIP1 TMEM33
SON NFX1 ZNF177 PPP6R1 CDK2 SMYD5 RCCD1 HGS UPF2 SRM PHLPP2 HSPB9 SCG3 ZSCAN22 VMA21 SLC35C1 CDK17 SCN7A IGLV1-44 ARMC8 TEAD1 CFAP91 TRIM13 SPEG PLA2G4A
POLD1 COA7 BRD4 GIMAP5 C15orf40 TMEM178A ARG2 PPP2R5B TAMALIN INPP5F KIAA1614 DMRTB1 SH2D4B ULBP2 FSCN2 ANKRD42 ANKRD63 EYA4 WDR55 PSMC6 SPTAN1 ANKRD24 LSM14B WDR27 TET3
FABP3 ITGA1 CCDC148 RASSF7 TRAPPC13 TPM2 C1R PPIH NDUFA3 PCSK1 UBLCP1 OSBPL11 KBTBD6 SPEF2 ENOSF1 ZFYVE9 GSK3B ALDOC RNASEH1 GOLGA4 RDH13 UBE2J2 GIPC2 MYO1E CPT1C
HERC6 CLEC2A APMAP TASOR SLC37A2 SLC35F4 BEX3 GTF2A2 SHQ1 CDC42EP5 BNC1 ZNF780A MBD1 RAB4B FMO4 TMEM50B CA10 CRYM APOL3 LIFR MPST NSMCE2 ABLIM2 RNASEL TAGAP
EXOC1L CHD4 IGFBP3 WDFY2 GPR39 MTO1 KRTAP9-4 NRN1 POLR2L NUTF2 PPIL4 RELL2 DCAF4 UQCRC2 KLHL14 CLP1 ZNF79 TCF7L1 LDLRAD4 CA13 UPF3A AAK1 GPR12 GLB1 TRAF7
ZXDC MALT1 AKR1B15 TMEM238 WDTC1 KIF19 DHDH BTD ERCC3 SLC15A3 LYZL4 AJUBA ZNF75A ZDHHC16 RIMS2 INHBC NUAK2 BCL9L CREB3L4 CADPS2 JOSD2 RPS6KA6 ZFPM2 ARPC3 SNRNP48
PIGW MPC2 PKLR GRM7 DOCK9 AP5B1 PHACTR4 TFAM OSGIN1 ZNF879 SIRPD ZNF670 ALPL ADCYAP1R1 NME4 UBE2D4 IDH2 OR7G3 NPAS2 ACSF3 SH2D7 UQCRFS1 HPCA CEP131 PLXNB3
ZNF285 TBC1D13 ANXA3 TP53INP1 C11orf42 NRTN STIL SNRNP25 MMAA APOL4 CX3CR1 CPNE7 ZMAT2 EIF2S1 MARF1 ITGB6 PTS HMGN1 VEZT RNF166 SIRAL1 SLC25A22 RASGRF2 EPHX2 RAMP2
ZNF253 TCF15 GSX2 NMRAL1 DUSP16 SPON1 CDA SLC25A25 TMEM107 TLR4 PRRC2A ARHGEF18 GET1 GJC2 MLN SRSF8 LIG3 PLCXD2 PPRC1 PRSS23 CD93 RFC2 RPL23 CASP8 SIGLEC9
SH2B3 KCNMA1 NCBP2 ZNF555 SF3B2 KLF14 SLA RGCC PIK3IP1 GTF2H1 PPP2R2C ZNF511-PRAP1 GNG11 ZNF321P EXOSC5 IFITM2 IDUA ATG12 PANK3 CLMB INTS14 TLR9 CHAD MGAT5 TRAV13-2
MAFG CD300A RHD CSPP1 GPR17 ARID2 FAM43A NEBL ZNF888 BMAL2 FOSL2 PTCD1 HLA-C RALGDS OLFML2A PET117 ALPI SRD5A1 CRYZL1 ALDH1A3 TMEM45A STT3B SURF4 GAP43 MUSK
SACK1D WNT7B WEE1 MGAT2 LIX1 HOXD11 G2E3 PPM1L ALKBH2 NOP2 CA12 WFDC3 VPS39 PSMC5 XPA CD5 RAB27B SURF1 PCDHGA7 PRMT8 CLIP1 HAUS3 DLEU1 CLMN MRGBP
TOGARAM1 IRF2BP2 KLHL15 TNIP3 CHST3 PLA2G15 HSPB2 CDHR3 TINCR BCAP29 CRIP3 BCL6 MAGI2 CEP290 HEPACAM ZFP36 GLI2 VEGFB SFI1 NRDE2 TSPAN3 ITFG1 TUBB8 C22orf15 CLXN
TPR TNFSF10 PIWIL4 MYT1 VWA7 KLF1 ATRN HHEX BLVRA UPB1 KLHL5 CCDC87 PARP15 ARHGAP39 CCDC80 CARHSP1 NNT LRAT ZNF532 EXOC5 TBC1D10B NRIP2 DBNL CRPPA CARD14
SLC17A5 TIMM21 PGP RNF113A CKAP2 APBB3 PLEKHA5 GDF2 PLAAT2 MME ARHGAP42 ANXA7 ISCA1 MTA1 RIPPLY3 ATG4D RNLS TNFSF14 CYB561D1 VPS9D1 SINHCAF FAM131C EHHADH MATCAP2 TUBE1
DARS2 CTDSP2 CALB2 STMP1 BLCAP DCAF8 SPATA2 ANXA6 EPHB3 ZNF165 S100A16 LACTB2 NHERF1 C15orf61 SMARCD1 REEP4 ESAM CHST10 MIER2 AURKA TSPO2 SAC3D1 C19orf81 PNMA5 STK38L
SIAE TUBGCP2 RPS4Y1 LCA5 CSF3R OAS3 SOX4 UBE2A HNRNPK C7orf57 CCL2 RAPGEFL1 DRG1 COX20 SAMD10 TMEM105 GCN1 ADCY7 SLC10A3 FAM193B MOB3B ASIC4 UBE3C PHKA1 MCRIP2
OVGP1 FKBP4 CHD1 TRIP4 TAPBPL GRK4 DLEU7 COX16 VWA8 QRICH1 MYH7 ZFYVE19 ISLR2 DHX8 ZC3H14 TPK1 IZUMO1 IL21R COG6 DYNC1LI2 FGD4 TOR1AIP2 ZNF541 IGKV1-5 MAN1B1
ARL8B TLCD4-RWDD3 MT-ND5 PITPNM2 FYRD1 TRBJ2-4 MSH6 GLRX3 PKN1 PDE10A COL14A1 SHH SEC11C STK32B SPESP1 PAXX HAND2 HEATR6 RGS19 EFCAB13 HID1 CRIP1 DNAJA4 TMEM170B LY6G5C
FAM3D PALM LMX1A PKD1L1 SOX9 SLC39A5 SRP54 RGL1 SYPL1 LARP6 PPAT NAP1L4 THAP11 BCL6B USP51 ZACN PTCH2 TXNRD3 FUT7 RSL1D1 STAMBP MAF1 KLF5 PPP1R16B ALG14
LYSMD2 BRK1 CD300LG RASGRP3 SPATA32 ARL4C LSM6 HCN2 ATOH8 BEX4 CCDC83 ZSCAN18 NPAS3 KDM5B STX1B CKS2 ZNF154 ESPN WNK4 CA5A TMEM225B RNF141 RAB2A INTS8 GALNT2
CEP57 N4BP1 PAPSS1 AKT1 FCGRT RNF40 RHOQ ANO2 GPC5 HSD3B7 SLC25A51 OSBP2 BOLA1 NCKIPSD ARMCX6 CHST15 TTLL10 SUSD6 EVA1C GLRA1 PSMB7 GLOD5 LDHAL6A NCBP2L TMPPE
ZFYVE28 KDM6B FEZ1 TMEM106B ISCA2 P2RX4 EPHB1 MYO1A CELSR3 PTPRN2 EP400P1 PARD6A CTTNBP2 ARID4A NFKB1 ADGRL1 SIX2 SNX10 RPL17-C18orf32 TSPYL5 CLIC5 LCMT2 KCTD8 PDLIM4 GPATCH2L
RPS27A ELP3 SERPIND1 PCGF1 MAFK LY6E SALL4 SAMD12 NAPEPLD CCNE1 TRBV7-2 ZNF195 MRPL47 RPS6KA2 FASTKD3 RPL26L1 NOMO3 KIAA1958 LRRC74A PACRGL BCLAF3 INSRR MATN3 ABRACL MYG1
CTDSPL SELENOI TAF1A ARHGAP18 VWA5B2 SHROOM2 PDZD9 SLC15A4 WIPI1 CTDP1 SLC6A3 EFCAB6 CCDC102B ALDH18A1 MBNL3 H2AJ MT-ND2 POU5F1 BRCA1 ATP5F1E TTC27 DNAJB14 CD274 PELO LRRC56
GNAI1 SMIM14 EPHX4 S1PR4 DUOX1 VSTM2A ERF FHL3 ALG11 VCF1 TMEM221 GPR4 RPS14 JTB PDE9A ANKRD13B LTB SAP30 RPP14 MATCAP1 NBN FOSB CCNY PTPRO ZNF595
AUTS2 SWSAP1 MORF4L2 CHD8 STEAP3 PLEKHA8 TRNP1 ZSCAN2 SMO GDF5-AS1 NMBR PLSCR1 INMT CDH26 REXO2 ETV3 RNF130 BCAT2 KCNH6 CENPU MFSD8 XPO1 THUMPD2 TRIL TGFBR3L
SIX4 NXPE3 MRRF ATP2B3 FAM182B MYL12A ADM2 CCBE1 EIF4E3 ABCF2 ORMDL3 TPO GRAMD1B ESCO2 DOK5 TINF2 SACK1H SEC61A1 IL12RB2 MT1A UBXN10 ZFYVE27 KCNH8 ATG14 CAT
MT-ATP8 DDX54 CCDC61 USP37 TMPRSS11D CATSPERG IL31RA SLC38A5 ZNF639 ESR2 ABCA4 MIPEP KIR3DX1 PRORP ELFN2 KLHL24 SLC6A18 MS4A14 CHORDC1 CATSPERE PF4 CATSPER3 ANKRD20A4P MRPL10 SLC19A2
SLC29A1 COX6C MBOAT1 APLP2 CAPS FBXO38 IGLV8-61 DENND4B EXT1 ZFC3H1 ABCB4 KAT8 ANKRD37 MARS1 H2AZ2 NHERF4 COQ4 CDCA3 RANBP10 NTN1 GZMM CELF2 CRACDL RASA1 CPSF7
PAQR8 HK2 PIK3AP1 LIN7C CYTH1 ARHGAP35 SPRY3 EAF2 GPR156 PBX4 NUDT13 HASPIN RBM15 APOM CER1 EIF3M ST8SIA6 LRRC46 FAM78B RNF214 FRAT2 PTPRH ARHGAP15 PIK3R6 NEK7
ACTL9 C16orf54 METTL13 CEP44 TRAM1 CD79A ELF1 SCAMP3 LMO7DN MEF2C IGLV10-54 CTNNBIP1 CNN1 SLC9A6 UBIAD1 PALM2AKAP2 WDR5 KLHDC3 COA3 RASGEF1C HYDIN ASAH2 ZNF174 TRBV7-3 SVIL
CCDC171 CACNA1E ZNF623 ALKBH1 TESMIN WSB2 USP27X COL13A1 FXN CNOT3 C5AR2 VWF ACD HIGD1B BAD RTRAF PPWD1 STK32C LOC441493 TTPAL DCAF12 GTF3C5 SLC35A4 PTBP1 CADPS
GPR171 SLC38A6 ALDH7A1 MNT PLIN5 ZNF589 ASS1 CYP26C1 MKX SALL2 TRBV20-1 ATCAY CAMK2N1 ZNF875 AIDA EMC6 UTP18 WDR59 LDHB STK31 CFAP263 NT5C3B PDE8B GCM1 UPF3B
TSPAN33 MIXL1 POMT1 F12 HECTD1 RAET1L IFT54 C9orf72 POLD4 ZMAT3 HDAC3 TRANK1 FGD1 UQCC1 WDR70 IGLL1 VAMP8 ZNF71 DESI1 TEX29 NKG7 SMIM20 SORBS3 LGALSL SATB1
SH3RF2 CNNM1 BBS4 SLC9C2 TOP6BL EMC3 TRPV4 CNOT8 RNASE11 LINGO4 GTPBP1 ALOX5AP STPG2 LACTB TAOK2 DOC2A PPP1R27 TGFB1 POC1B-GALNT4 NDUFA5 EPB41L2 C9orf78 ACTN3 SPATA6 EIF2AK1
CNTNAP2 KLHL10 KANK1 TYW1B LPP PABIR3 NR2C2 CYC1 RWDD1 REPIN1 ST6GAL1 PSMD13 SELENOM BARX2 ZNF275 ZFAND5 CD55 STAT4 NDUFB10 PSTK C3orf18 CFAP300 KMT5A CLCC1 IRF7
DHX32 ZNF225 TRNAU1AP ZBTB20 BASP1 RMND5B TMEM143 MKRN2 FBXO9 GPRIN3 ATF7-NPFF ASIC2 ZBTB17 VAV3 BCOR MTPAP GATD3B IRF1 BMI1 ENC1 AP2A1 RADIL CCNB1IP1 PEBP1 CTCFL
LAIR1 RLIM GZF1 TRIM66 RPL30 DNAL1 SRSF11 RBM4 SRA1 TAF12 GIPC3 OFCC1 RAB3A NCDN HSPA1B VPS54 SLCO4A1 NINJ2 CLEC12A SMC5 REEP5 STARD10 PRUNE2 KCP ATP1B3
SPATA31G1 TWSG1 USP38 SLC25A1 PCDHB9 ARHGDIB LOC730098 DDR1 WDR43 RFWD3 RBM20 GLI3 WDPCP MRPL22 CHST6 NPTN ZMYM3 ATPAF2 DIP2A DNAJC24 HRH1 MTF1 UBE2E2 JHY CHDH
EGLN1 TRAV12-2 CNKSR3 ATP5MK SLC22A8 TRNT1 SLC34A1 WDR47 SRF CHAMP1 LZTFL1 NR2F2 CCDC85C POPDC1 GFM2 RAP1A DDX19B OSCP1 RASGEF1A ATP5ME NCKAP5L ANKRD45 TBP ANKLE1 MRPL30
MRGPRF MX1 EGR1 PAQR6 CA2 NRXN1 ZNF19 TMCO4 IL17RC CTNNBL1 ACAD11 PRPF19 NAA25 SNCAIP LY6G5B PFKFB1 NPHS1 CHRNA9 FPGS RPRD1B TFIP11 PRR14L ACIN1 KCTD1 GJD4
USP43 TRAPPC6B INKA2 RELT ABHD17C RAB33A TDRD7 LSM14A STAT2 NOX5 EN1 MYO1G TMEM240 ZMYND11 LGALS2 SLC25A35 SMIM10L1 SNAI3 PCK2 PLEKHB1 RGS4 CFL2 MOGAT1 FOXP2 FAM167B
ZNF417 TSC1 IGKC ZNF207 GYS2 TOGARAM2 NUF2 WNK3 SCD TSSK1B PTBP2 LMCD1 CDK12 DIP2C-AS1 CPEB2 IFT172 HIGD2A PSMD11 DPH1 CMC2 NFATC2 ERCC6L ZNF354C ARMC9 CDAN1
NBR1 TUBGCP5 OBSL1 CLSTN1 TRPC6 PSPC1 ARPC1B ZNF707 MAPKAPK5 NEURL1B DEPDC4 RAB7A SLC47A1 APOLD1 TAF6L SKIL CCNH PLEKHH1 NOC2L MTARC2 SWAP70 DEGS2 CCN3 CEP250 PSMD7
NDRG4 FOXI3 ASB18 HDAC6 FLNB STARD3NL EIF5A GABRA5 CENPK ART3 DENND5A PICALM CCND1 TWIST2 EEA1 IL16 COQ10B COLGALT1 AKAP6 TEP1 DHFR RAET1E TTC1 NAT10 SETD5
CELA3A CDC20B TMEM131 OSGIN2 ACSL3 IFFO1 INHBA MON1B AMOT NPPA NDUFS6 ZFP14 GTF2E2 ZNF32 ADCK2 MT2A SYT7 LRRC52 SHROOM1 SOD1 SMIM10L2B KIFC1 CKS1B NXN LOXL4
HSPE1 MFNG GPSM2 ANTKMT IGKV2-30 KLHL32 MGAT3 EMC10 CKLF-CMTM1 MYL4 EXOC3L2 SUMO1 GTSF1 THBD GHITM TPRN LRFN4 XPNPEP1 GAR1 ZNF33A H2BC21 WDR87 SPINK4 MRO ARHGAP5
MRPL19 WASF3 GNA12 PIPOX RSF1 PSMG2 DUSP29 SCUBE2 FLYWCH2 PRAF2 TTLL9 RIPOR1 DQX1 C6orf47 TRA2B CLOCK ZFPM1 ZNF316 THAP6 C8orf34 NAT8 HERC2 IFI16 APOL6 FAM218A
MAP4K3 GDE1 ACKR5 MUC5B SRD5A3 NAALADL1 TPRG1L CCN4 TMEM43 ZFP69B PHAX TBC1D9 CPQ UNK HPCAL1 CEP85 FAM227A NFIC ARL6IP5 PTK7 S1PR3 PUSL1 MISP3 TRAJ10 ZNF511
RASSF9 PRSS50 TENT5A SPIN4 SH3GL1 EIF4EBP2 SPATA18 HOXD1 DVL2 CLEC9A MSL1 ZNF236 FAM161A C2orf42 CAMSAP1 SLC25A23 BFSP1 ZBTB9 CPNE1 PSME3 NDUFS5 GPALPP1 ALYREF PRPF40A RCSD1
HSD17B4 RAB38 PCNX3 UXS1 BAZ2B ATP2B1 PLPPR2 KYAT3 MRFAP1L1 GHRHR CCN1 KRCC1 NXPH4 ATP6V1E1 UROS IFT43 MCM10 F11R RBP1 SENP6 DYM TRIM14 MEA1 ACTL6B GPR85
DAAM1 SEMA3A MORN4 DNAJC18 NUDT6 PPT1 RPS6KA4 GLIS3 HSDL2 IL15 MYCBP HOOK2 KCTD13 PAN2 BAP1 FOXK1 SLX4IP TARS3 MACROD1 ZNF547 USP45 LTC4S BBOX1 MAPKAPK2 CDCA8
PPP1R36 SLC67A1-AS ABLIM1 TUBB2B SMU1 NRXN2 SIK2 WDR25 PRSS53 DOHH TTLL6 TENT4B ARHGAP33 STK17A TNRC6A RNF25 ARHGAP28 WDR41 ZNF12 MRPL27 CCDC146 SPAG6 NDUFV3 TEK PPFIBP1
MRPS6 TSPYL1 EFCAB11 ADGB CYP4F12 CCDC169 PITRM1 DOC2B PDE3B GFPT1 SPSB3 SIGIRR R3HDM4 ZNF85 RNF146 MED20 CCT8 RIC3 MYC S100A9 ATP7B KMT5C TMEM121 PDS5B CYP1B1
TEAD3 FOXP4 SLC9A1 LIAT1 GPC1 RTL5 TIPRL XPR1 CCDC167 CHST14 PCDHGA4 ARAP1 EP300 AP3S1 KBTBD8 PFN4 AASDH WBP2 EVC TRPC7 BCAS3 SOX7 KRTAP19-8 LSM12 SNX5
IFT122 MOB1A TLX2 YTHDC1 NOTUM ANKRD36 POP4 ACAD8 GCLC ZFP3 ARHGAP6 AP3M1 ERFE RAB7B TRADD ASH2L AK2 OBI1 SPART SYT6 USP7 SOSTDC1 BIVM SELP BET1
WASF1 IFNAR1 USP17L23 DDX10 LANCL1 OR6M1 PLPP5 MMGT1 TGFA MPC1 CASP2 H2AC14 FAM161B DRC2 EIF2B3 RRP12 GIMAP1-GIMAP5 SNAPC2 RAB3GAP2 POLR2C ARSB ZDHHC15 TMEM132A MELK PPP2CB
SYPL2 GARNL3 RPS6KL1 NOP9 ZNF878 LIPE NOL3 SCAF8 SLC41A3 MTERF1 TLL2 KIAA1191 MYOM1 PLPP7 IKBKE CBX3 TRO EBI3 DPF1 ST20 RTBDN C1orf167 METTL3 VSIG2 CCDC85B
FBXL7 AKNA GSDMC MLH3 MCPH1 FFAR4 TPRG1 TIMP4 CENPS HOXC10 NCAPG2 FAM171B CIPC PEX2 GTF2E1 CDC42EP1 TGIF1 TTC5 BCL2 UBA2 RPL36 RSPH1 EFHC2 NUP98 POLL
SWT1 SCARA3 CD200R1L HOXA3 E2F4 CEP15 TRPC3 ANKRD2 HMSD UIMC1 PLAAT3 CPA6 MRPL39 TMOD4 PMP2 NCOA7 CMTR2 CXCR5 SIRT4 SMTN PIK3CB VPS4A HNRNPA1L2 TNFRSF11B TRAV4
RGMA COX7A2 LIPC S100PBP STX10 RCOR1 PEX10 ACTR6 FAM151B IFIT2 SESN2 CLUH C1orf94 GNPDA1 UST APAF1 MDH1 NIT1 RPL4 ZBTB37 TLR5 LEMD1 AHNAK2 FAM3A TPH2
TARBP1 PPP3CA AHCYL1 PDF MKRN3 LUC7L TET1 PGLS SKAP2 PTEN CEMP1 SLC1A5 TRIM41 NDUFA9 MPP1 MYZAP FOLR1 CEPT1 ABCD1 XIRP2 CCDC71L GNB1L ANKRD26 ARSJ TCP1
TM9SF3 RABEP1 GRPR KLRK1 ATP6V0A2 MACF1 CDC37 CLVS1 MRPL36 WNT7A IL36A LRIG3 C16orf89 TMEM179 PRH1 H1-0 HAPLN4 IGHMBP2 COX7C ADRA1D PPIF TRIM9 THSD4 DUSP11 TSSK6
WNT11 FGF12 NKX2-1 DMTF1 FKBP8 PPP2R5D ASB4 MTFR1 TCEAL3 C1orf198 PIK3R5 FOXK2 CHSY1 VENTX PIAS1 C3 SLC52A2 PRDM13 MAPK14 HSD11B2 GPR132 RAPH1 NECTIN3 DLG4 GNAI2
TMEM78 SLC35B4 PGBD4 FAM120C CTNNA1 VANGL1 WDR7 ZDHHC24 SLC16A11 LRRC61 ZNF677 WDR88 GP5 PCYT2 CHST7 PRKAA1 SNRNP40 MRPS23 CD40LG HECW2 ATG13 L3MBTL4 IL18 STMN3 TTC7B
PRXL2B DENR ITGB1BP1 CCSER1 ERAP1 ATG2B POLR2D ANKFY1 TRPM3 RMDN3 ATP13A5 SMIM11 MIP TROAP IL15RA ITLN2 DSN1 TRMT1 NFATC2IP ZNF467 SEPHS2 SMKR1 ADCK5 CD38 HSPA1L
DNMT1 EXOC4 GLUD2 MOCS3 VASP LRRFIP1 SOX12 TMEM121B ZNF429 ANKRD9 ARF5 MED6 BRI3BP CDC26 SCPEP1 CDON CD68 OCRL CEACAM21 EAF1 PHF20L1 C5orf22 MAPK8 SARDH CRH
APC RPL31 GJB2 PIANP CTSO LPCAT2 KLHL3 MT-ND6 DIPK1C EVI5 KRT86 RPS27L HEXA NCEH1 GAPDH IMPG1 TBX18 GRIA4 EPB41L4B DPAGT1 SNAPIN SLC25A3 BBLN NAA40 ADAT3
ELOVL7 FIBP NONO NLGN1 ZNF175 ITPRID2 PTPRS CYB5A GPRIN2 BCO2 RPEL1 HYKK ZNF48 DRC5 ACTR3 H1-2 GDF5 LOC102723971 PARP16 CNR1 ASAH1 LTA RPS11 POMGNT2 EIF4A3
SHC1 RNF20 PLIN2 ZNF689 RPL34 NEB SLC7A5 CHTOP BLOC1S2 CDH15 CPNE4 ACSL6 PCDH1 RPE H2AC12 DFFB RPL8 ZNF510 MBIP ACACB MT1M CIBAR2 ABHD14B SLC30A6 PGAP2
CATSPERH OTOF RING1 RAB11FIP4 LAMB4 NRARP UMODL1 PBXIP1 MAX MAGIX DIS3L2 MRPL33 CFAP299 KDM2A ZDHHC7 DRC11 LYRM7 EGR2 SLC26A7 H1-3 IZUMO3 WHRN ZCWPW2 SMIM11B ZNF136
CAPZA2 MRPL54 ATP2C2 COMMD10 YAE1 CARM1 NAA35 GEMIN7 ANGPTL4 FBN3 AURKC SLC29A2 ZW10 C5orf47 NSUN2 AFG3L2 ZNF480 FKBP10 SUN3 ETV2 DPM1 NUDT8 C6orf163 B4GALNT3 EZHIP
NECAB3 HIBCH HMGA2 APLP1 ZNF189 RASL11A LMLN MED21 MMS22L TMEM150B SESN1 DST MAPT RNF212B NMD3 EIF5B CAPRIN1 PSMG3 ISOC2 UBE2D3 FAM174B RNF144B FIGNL2 PARVG ZNF454
UHRF1 FILIP1L WDSUB1 MANBAL NPRL3 TMEM268 UQCR10 ZNF426 NGDN SYAP1 MMP7 S1PR1 METAP2 GGCT MINAR2 BPHL RPS7 FLOT1 S100P SNRPD3 DLEC1 JKAMP KCNH3 PEX11G ALPP
WNT2 CREBBP ODF2 COL5A2 PPP1R2 ALDH1L1 GUCY2D CHURC1 UBE2V1 MSGN1 PRELID2 TPI1 RELA MSANTD4 TCTA NEDD8-MDP1 COCH TMEM126A AIF1 PELI3 RIMS3 EFCAB12 RAPGEF4 OPHN1 ASF1A
MMP3 MIER1 NCK1 AGTRAP DPYS DHRS1 CCM2 DHX37 HSPG2 TSN FBXO42 MROH7 OTUD3 URB2 LRRIQ3 CANX LOC102724159 ABHD12 TBC1D1 TMEM62 ARRDC2 PPP1R9B CWH43 ERCC4 PCYT1A
DDX55 DPP4 TMEM151B KRABD4 MYBL1 RGL3 EMP3 BEGAIN ZNF540 CAMKK2 HOXD10 RMND1 JPH2 ROPN1L CLCN5 RPL27 MIMS2 FKRP ACYP1 PSMD8 DPH2 RPS6KA1 GPRC5B MYNN RASSF2
HCFC1 CEP295 ZNF300 CRAT ZNF26 MOV10 SFMBT1 USP31 MCOLN2 HTRA3 ID3 SERINC4 ZSCAN21 THG1L GGA3 RAB11A SEMA5A LINC03042 ACAP3 PDE6D ZNF574 TTI1 FAN1 PPIC GDF10
CSF3 DMRT1 PIP4K2B SRL TP53RK COQ10A SPSB4 MTCL1 ZSCAN23 RTTN RAP2A TRBV7-9 TMC4 PLA2G1B TMEM9 C6orf132 NPR3 MYLK SYN3 ZNF23 PAM ARHGEF2 RFXAP CFAP97 C1QTNF2
SUN1 DOK3 INO80 FTL WBP2NL NRP1 TNPO2 SRXN1 DOP1A MUC19 RASAL1 UQCRH TMPRSS7 VCF2 MRPL28 OCLN SMIM5 NOS1AP CCDC194 TRIP11 NDUFAF6 SEC61B FGFR4 FBXL5 NRIP3
SMARCE1 CDK2AP2 BCAR1 RNF212 ABTB3 MMP24 STING1 ABCA10 CBX4 POMC GPCPD1 PTPRE TGFBRAP1 MON1A ZNF248 EMX2 TXNDC15 CLN5 NCOA5 ERG28 GPD1 EXTL3 TAC3 ZNF428 NDFIP1
SNX2 LSM1 HAX1 CBX2 SLC25A16 AKTIP LAS1L RECK SLC50A1 NUDT19 SLC25A10 RPS6 PABPC4 OMA1 ATP6V1G1 BRDT ELP4 PLPP1 SLC31A1 ZNF212 HMOX1 SAG PIGP ETNK1 DUS4L
TMPRSS3 DGKB FBXL9P PRDM2 R3HCC1 CNGB1 TOR1A ARMC10 TECTA ZNF678 PIERCE1 PAPSS2 ELL BCR KCTD7 OCIAD2 WWC2 DCC TP53I11 SOX8 TGDS FAM168A CRCP ZC2HC1C NADK2
AP5Z1 GPI VMO1 ADARB2 UQCC5 TM2D1 EEF1AKMT4-ECE2 MTMR9 JMJD4 ZNF335 SAMD4B CFAP210 FBP1 PTPN7 HTR4 SOAT2 PPP4R2 PLA2G12A SRSF2 POLA2 TRIP13 MIDN LCP1 SLC5A4 ANGEL2
LAMA2 ZNF846 POC5 C16orf95 GJA3 MARCHF5 OR8U3 KANTR NPTX1 DTNBP1 PHF8 CDRT15 TRGV9 MRPL21 CBFB METTL21A ZNF669 PXK YWHAE DUSP7 P2RY8 SCN3A SNORC TSR3 NDUFB9
SH3BGRL KCTD9 TFPI TLN2 DGCR6 THUMPD1 NSMCE3 RYR3 MAP1A DUS2 ANP32E CRADD TRAP1 MTHFD2L LEO1 LMO4 STK40 ATP2B2 CCDC187 HOMER1 PRF1 SCARF2 CTDNEP1 COX17 S100A11
PLS1 PLEKHM2 CPA3 ZFYVE21 MMP11 CRIM1 LRP10 ZNF749 ESPL1 NHLRC3 CCR4 GABRR2 UCN2 BCL7A CCDC47 USP21 RTN4RL2 EYA3 NEU3 TNFSF13B IL1R2 CREB3L1 PHYHIP MCTP2 PLLP
DUOX2 NRG2 ERRFI1 NCKAP1 DTX3 AANAT ENO2 SLC51A PSENEN TANGO6 QRFP CDK5RAP3 PXYLP1 SOX2 NIPA2 TTC34 EBP PCDHGA9 PITPNM3 DDAH1 NELFE DUSP8 ELAVL2 ZNF396 CINP
BBOF1 FARP2 PEBP4 GHDC KCNT2 ENPP1 PODXL STX18 HLA-G TSLP NAXD MARCKSL1 API5 DNTT TNFRSF25 BEND6 LAMTOR3 USP48 PHKB LRP1 MPV17 SPOCK1 SYNCRIP AFAP1L1 MACIR
SNX9 GSTP1 ACSM1 DAD1 CRLS1 RASGRP4 ARL10 TRIM45 PNKD UNKL GYG2 PSMB3 PCSK7 SLC7A1 NUAK1 DEK TNFRSF13C TTLL3 PGAP6 FUNDC1 UBE2Q1 STAP2 CLPTM1 MAP7D3 QSOX2
OR4D1 ZNF14 FGL2 UNC5A CGRRF1 YAF2 TM6SF1 ITGB8 DDX3X NR4A1 PAQR9 SF3B5 ZBTB24 HDHD3 PCGF2 MIOX SPRYD3 RGS6 YJU2 HGFAC C22orf23 PYROXD1 CD24 ST3GAL3 PCDHB3
SC5D KCNK7 STAT1 DEFB132 NTAN1 SCN2B TBCCD1 ZNF280A DENND4C ATP2A3 PGPEP1 GHR CABP4 ZNF713 MINAR1 PPP2R3C IDH3A NHSL3 SUPT7L DIABLO TRAJ28 LRMDA IL34 STX8 PPP1R3G
LGR6 CRYBG3 CTSV KLF4 ERH HAAO ZGRF1 RMI2 PTGS1 ADD2 PYCR3 UBE2O LITAFD ATP11C S100A10 C10orf55 TSLIG1 FTSJ1 LRPAP1 CABLES1 CAPN8 TMED10 DIS3 C8orf58 SLC35E4
CHRNA7 AXL COQ8A ZNF683 COPB1 SFTA2 METTL2A KIAA0753 CENPV TXNDC12 CTU1 MICU1 AP2A2 HYPK METTL17 HELT PSMB1 EMCN RHBDL1 SETBP1 C2CD4B RBP5 FZD6 ACOXL RIC1
N4BP3 RASL10B SOX21 RAET1G TMED8 TPM4 ZNF766 PFN1 HEMGN TBC1D24 ATXN7L3B CASZ1 STYK1 C10orf105 SNX21 ADIPOQ TOM1L2 SARM1 ZFR2 GRAP PKP3 MIA2 RBM24 LRIG2 HARS2
FAM24B FBXO45 SAXO2 HS3ST2 KIF2C ZC3H18 LPCAT4 MICB VDAC2 BLOC1S5 SPIRE1 MAP3K3 KCNS3 PRICKLE4 CAPNS1 ITK CRY2 RCOR3 RASGRP2 PNOC MAPK6 RNGTT ZWILCH GID4 KPNA4
MCL1 JAK3 RBBP5 HHIP CNIH1 MYOM2 TSPAN32 SLC4A7 KIF23 KDM5A PPARG FUOM JDP2 FLRT3 AP1S2 TJP1 AIFM1 AMH SLC35G1 RPA2 KLHL7 EFNA2 RPL14 CREB3L2 CLEC17A
IRGM SMS CCDC33 LMNA SLC43A2 FAM43B TFPI2 HDDC2 PAPOLG HEY1 TUBA1A KCTD17 CCDC125 TMEM79 CAPG C12orf76 TMEM39B GABPB2 HACE1 TSHZ3 TERB1 ATP10A LIPM PRKRA LRRC45
CCL25 TSTD3P POLR3C PRKCZ EPS8L3 WDR53 SACK1G RPLP0 SEMA6B RFLNA PIGN CYP19A1 SLC20A1 SPAG8 LTBR PPIP5K2 POC1A CEP89 PKDCC MMEL1 ADAT2 RAB14 COX6B2 ASNS WDR54
SLC36A1 ESRRG PCSK4 COMP GLRB STX16-NPEPL1 SP6 HES3 CALM1 MYH2 MTHFR VAV2 HOXB2 BNC2 NATD1 OGG1 PTPN4 DNAJC6 DLL1 ELMOD2 BICDL1 PTDSS1 KIF13A EIF5A2 THAP1
CERT1 LMAN1 DUSP22 CENPT AP4M1 CCDC159 TFAP2E EPCAM RPS6KA3 MIB2 SLC11A1 SOCS6 TNNI2 MYO1C B3GNT4 ZZEF1 IFT25 AP2B1 MTMR1 YRDC MS4A15 GRHL3 EEFSEC GSTZ1 NFKBIB
TPGS1 ASRGL1 RPAP1 SLC39A14 TSR2 PSME1 HK3 FUS SALL1 ASPNAT SNIP1 MTG1 TCEAL4 TMEM214 TREM1 PRPF4 CLDN15 KIF22 DCTN4 CFAP95 TOM1L1 WDFY3 CARMIL1 PAF1 ARHGAP20
SYT14 PPARD SOCS5 DDX3Y MMP2 TAF1C HCFC2 VSIG8 PITPNM1 SLC39A8 TDRD9 SPRED1 NR1D1 UBQLN2 TRAPPC5 IGHV1-3 FAM20C QPCTL MAP7 PUS7L NFRKB SLC7A6OS SLC23A2 TRIM4 LMAN1L
H2AC4 LRPPRC PAH CNOT9 FSD1L TMOD3 PSAP INPPL1 LYZL2 OSMR ING5 SIM1 GPATCH8 TRABD PHTF1 CEP170 GCNT2 BECN1 CD9 MOGS EMD NECAP1 ANP32B DSEL NAA80
HEMK2 SLC60A2 RBM10 MVK EEF1AKMT4 SIRT6 TRAV21 GPA33 CCNG1 GEM SRSF10 MTA2 WDR91 TGFBR1 LACTBL1 NAV2 NAF1 ZNF134 SLC37A1 PDGFC THOC6 PIKFYVE PEF1 CRNKL1 NUP214
CLDN12 HIGD2B NOXA1 MRPS33 H4C1 SUN2 EGLN3 CENPI IFNGR2 EEF1AKMT3 SLC4A1AP BBIP1 DRAM2 HDAC1 URI1 ST8SIA1 HABP4 CCDC17 SMOX SCUBE1 IL22RA2 MLLT10 SPC24 PXMP2 C5AR1
CCDC42 AQR PSMG1 LETMD1 GIGYF1 HSPA8 PADI4 CAMK2G RPL37A CGGBP1 AGA GAD1 GUF1 ZNF543 DACH1 ANKRD12 CACUL1 FGF22 H2BC26 STIMATE FCGR2A CCDC184 KIAA2013 CTDSP1 WASHC2A
GP1BB ZCCHC9 DHRS2 RTL8A ZNF280B NKX2-2 SCGB1A1 SLC13A3 MMP19 HAT1 AFF2 PRSS48 ATP6V0B CATSPER4 CLIC3 IL1RAPL1 RNASE10 MTRFR ZNF462 TRAF6 MEIS1 C3orf80 ADGRF2P MRAP2 L2HGDH
NPW REEP2 UBA7 IMP3 DMWD ZBTB48 SLC38A9 CENPW FBXL12 ZDHHC17 LRRN1 SCMH1 SLC35F2 FLT4 GSDMB IQSEC2 RRP15 AGBL2 KCNJ5 GIMAP7 ARHGAP23 PABIR2 CCNI2 GLA KLF12
ZNF24 ELOVL6 MCRS1 KANK3 FLNC BCL2L14 TXNDC5 EPN1 HS2ST1 H2AC1 ILDR2 UPK3B FAF2 ZNF449 P2RX7 BBS7 MRPL35 ZNF181 MOB2 GMCL1 LAMTOR5 FCER1G S100A14 TRIM17 ARL16
PRSS55 TAMM41 MRE11 ERICH1 EIF2A TPPP TPBG VAMP5 MMP15 MISP HRK EIF3E TMEM201 SCAMP5 CXCL1 PTTG2 CTNNAL1 APBA3 RAN ZNF575 MYOZ1 RBM19 VTN LIMD2 LDLRAP1
FREM1 ECE1 SACS MORC3 ZNF550 PDP1 LKAAEAR1 MTMR10 NUP85 ZNF485 APOA4 ADM FNBP1L HRH2 SPDYE4 GNG2 LEF1 JRK SLC25A31 COL6A3 CDK18 NME3 CREBL2 MAFB DIO2
KPNA1 CDHR4 CAMTA1 XKR9 TMCC1 MCUR1 BANF1 TMEM258 SHMT1 CCR5 CFAP96 FAM120B DDX20 SNX30 SYCE3 MLNR TSPAN5 MICU3 USP18 SCN5A XK SND1 PC IPPK PKNOX1
ZNRF2 COL25A1 TCEANC ZNF587B MRPS34 CDKL1 CPN2 RPL7 LOC102724594 KIAA0319L CDK5 SLC22A5 MAGI3 ZNF506 IL36R IGLV3-32 ALG10B CCDC69 UBE3A CFAP276 NEURL1 PDE4A ABCB7 WDR33 CUL1
KLF2 DUT CNNM2 NFS1 TRIB1 AGPS RPS2 TWIST1 RUVBL1 ZNF311 NET1 COL1A2 CEBPB HOOK1 SDHAF1 BHLHA15 NFATC1 FCGBP GLUD1 GTPBP3 CTBP2 TIMM29 CHN2 SECTM1 NTN3
BCL10 LRRC75B SLC23A1 ATP2C1 SPATA45 SFRP1 DAG1 CCDC66 CCDC136 PLPP3 RELB STX12 CD72 ARMH1 HIPK2 SLC4A3 PACSIN2 FUBP3 RGMB CCDC97 TSPOAP1 TUBA1C GPATCH2 GIMAP8 RXFP4
DPYSL4 ATP12A MICALL1 VXN DSP TNFRSF1A ACP5 PLD3 FUBP1 MYO19 GEMIN6 COPB2 ILRUN RAD18 ALDOA ADGRE5 POLR1F ACTB LASP1 SPNS2 CIRBP ZNF608 FAM124B GUCY1A2 BUD23
MRPS10 IGFBP7 BTBD1 MAN2B2 STRADA FAXC NEK8 CUTA SCAF1 PABPC4L SART1 GNAL BMP2K CLCF1 GPR75 STXBP4 SLC4A5 RND2 MYBBP1A PLCD3 SLC44A4 AMIGO2 SLC37A3 CNBD2 TMCO1
PCDH10 CNTN5 DDIT4 CRABP1 TMEM50A NR1H3 BRIP1 MKNK1 MAPK8IP3 ZNF286A GAL3ST4 BPNT2 CHD1L ZNF862 GCDH GPR65 EIF2B2 MARCHF8 ATP6V1B2 CASQ1 PDCD6IP DIMT1 ABAT MEX3D ZNF117
ZNF567 RNF14 LAG3 ABL1 ADAMTS10 CRYAA E2F2 C8orf76 USP8 REC8 IGFBP5 CFAP119 SCYL3 FBLIM1 HSF2 SERTM1 RC3H2 RNASEH2C MXD3 USP13 ATP6V1G2 ZNF697 ZBTB40 SSRP1 GRID2IP
DNAJC13 HSCB CASS4 ETV1 KIFAP3 TMTC2 PRSS21 CDC7 FBXL3 PATL2 NOSTRIN PWP2 RNF167 G6PC3 IL4I1 NPAT CSNK2A2 GNG7 ZNF334 HMMR LRTM1 GAL PNPLA8 SLC27A4 CTTNBP2NL
CASP10 TEN1 PLCG2 JRKL NQO1 PBX1 CYP8B1 SH3PXD2A PNKP OGDHL OTUB2 FAAP100 LRRC75A FOXJ1 IGFBP2 USP28 FSIP2 HIVEP3 SLC35H1 ERVFRD-1 KRT74 SLX9 RPL21 CPNE8 CREG1
GSKIP B4GALT3 IGFBP1 NOA1 VPS28 TMEM187 RNF170 TRBJ2-2 CADM1 FAM149A IL12RB1 PAX6 ZNF431 TFF2 C19orf44 RANBP9 TMCC2 ATXN1 ZSCAN30 ZC3H6 HMCN1 CERS2 RAVER2 CD37 SPARC
PKP2 BFAR ERAL1 ICA1 TUBB3 SEMA6A GPRASP2 ANAPC16 SPAAR FGFR1 CKAP5 SLC20A2 AK6 GXYLT1 BTF3L4 HR IPCEF1 PHF19 DEFA1 MRPL45 TMEM167A PCGF3 ABCG1 ATAD2B CGREF1
MRPL53 GPAT3 CNTLN PNISR NMRK2 CHMP4B ACTR1B TICAM1 IRF4 COL16A1 XIAP TRPS1 VPS72 JAK2 PLOD2 ICE2 SP2 AK8 CLPSL1 CISD3 SUPT4H1 PCGF6 PPP2R5C ICAM5 ANAPC5
P4HA1 COQ2 PGAP4 NUDT17 MPDZ KHDRBS2 DNAI4 MSX1 MACROH2A1 SOCS4 LDLRAD2 KRTAP12-3 PGAM2 BSCL2 ZNF600 DPEP3 CFAP45 LTV1 QARS1 ADAM8 WDR44 TNFSF18 TMEM273 DYNLRB2 CEACAM5
NTSR1 MBOAT7 WDR37 ADTRP TXNDC11 GOLGA2 PPP2CA ACAT1 FIGNL1 INTS10 KHK GSTM5 SELENON ZUP1 TENT2 CXCR4 TMEM18 DYNLT1 NRG1 SAFB PLPP6 C1orf141 HSD17B8 MSC PRC1
